# ESX1-19796622 (part 3 of 3)

Organism: Mus musculus
Source: Enrichr library ESCAPE
Set type: gene sets from embryonic stem cell studies: binding targets, perturbation responses, interactions and screen hits
Resource: http://www.maayanlab.net/ESCAPE/

Down-regulated or lower, continued:
Dapp1, Dbf4, Dbt, Dbx1, Dcaf12l1, Dcbld1, Dcdc5, Dclk2, Dclk3, Dcn, Dcstamp, Dctd, Dcun1d3, Ddc, Ddhd2, Ddr2, Ddx10, Ddx11, Ddx18, Ddx21, Defa-rs10, Defa-rs2, Defa1, Defa17, Defa23,
Defa24, Defa29, Defa3, Defa4, Defa6, Defb25, Defb30, Dennd11, Dennd2c, Dennd5b, Depdc1a, Depdc7, Det1, Dgkk, Dglucy, Dhdh, Dhodh, Dhrs3, Dhrs4, Dhx8, Dimt1, Dip2c, Dipk1c, Dipk2a, Diras2,
Dis3l, Disc1, Dlat, Dleu7, Dlk1, Dll4, Dmac1, Dmd, Dmrtb1, Dmrtc1c1, Dmtn, Dmwd, Dnah11, Dnah17, Dnah7a, Dnajc21, Dnajc27, Dnajc6, Dnase1, Dnmt3b, Dnmt3bos, Dnmt3l, Dnttip2, Doc2a, Dock2,
Dock4, Dock5, Dpf1, Dph6, Dpp4, Dpp6, Dppa2, Dppa5a, Dpy19l1, Dpy30, Dpys, Dpysl3, Drc5, Drc8, Dscam, Dsel, Dst, Dtd1, Dtd2, Dtna, Dtwd1, Dtx1, Dtx4, Duox1, Duoxa1,
Duoxa2, Dus3l, Dus4l, Dusp29, Dusp4, Dusp6, Dusp7, DUXBL, Dxcp2, Dync1i1, Dyrk3, E030030I06Rik, E130006D01Rik, E130120C16Rik, E130202H07Rik, E130314M14Rik, E2f4, E2f8, E330010L02Rik, E330016L19Rik, E330033J05Rik, E330037M01Rik, Eaf1, Ebf1, Ecel1,
Ecrg4, Ecsit, Eda, Eda2r, Eddm13, Edn2, Eed, Eef1e1, Efhc2, Efhd1, EG226955, EG619965, EG625670, EG629441, EG630882, EG633089, EG640613, EG665101, EG666591, EG666692, EG666699, EG667179, Egfl6, Egln3, Egr1,
Egr4, Ehbp1, Eif1a, Eif1ad15, Eif1ax, Eif4a-ps4, Eif5a2, Elac2, Elapor2, Elavl2, Elavl3, Elavl4, Elf1, Ell2, Elmo1, Elovl3, Elovl4, Emilin3, En1, En2, Enah, Enc1, Eno4, Enoph1, Enox1,
Enpp3, Hlf, Epb41l4a, Epc2, Epdr1, Epgn, Epha4, Epha7, Ephb1, Ephx2, Epm2a, Epop, Eprn, Eps8, Epo, Epx, Eras, Erc2, Ercc4, Ercc8, Ergic1, Eri3, Erln, Ermard, Esco2, Esp6,
Esrp1, Etaa1, Erf, Etfbkmt, Etv1, Etv5, Evc, Evc2, Evx1os, Exoc3l, Exosc1, Exosc7, Ext1, Eya1, F420015M19Rik, F830001A07Rik, Fam110b, Fam131b, Fam135b, Fam162b, Fam169a, Fam170b, Fam171b, Fam181a, Fam181b,
Fam184a, Fam184b, Fam185a, Fam219aos, Fam241a, Fam25a, Fancf, Fancl, Fancm, Fank1, Fastkd5, Fat3, Faxc, Fblim1, Fbp1, Fbxl7, Fbxo15, Fbxo24, Fbxo8, Fbxw16, Fcgr2b, Fetub, Ffar4, Fgd4, Fgf1,
Fgf15, Fgf17, Fgf18, Fgf20, Fgf21, Fgf3, Fgf4, Fgf5, Fgf8, Fgfbp1, Fhod3, Fig4, Figla, Fjx1, Fkbp11, Fkbp4, Fkbp7, Flt4, Fmnl2, Fnd3c2, Fndc1, Fndc3c1, Fndc4, Foxa1, Foxd3,
Foxd4, Foxk1, Foxp1, Fpr2, Frat2, Frem3, Frg2f8, Frmd4a, Frmd5, Frmd7, Frrs1, Frrs1l, Frs3os, Fst, Fthl17e, Fthl17f, Fubp3, Fut2, Fut4-ps1, Fut9, Fxyd4, Fzd3, Fzd5, Fzd7, Fzd8,
Fzd9, G2e3, G3bp2, G430049J08Rik, G430095P16Rik, G6pd2, G730013B05Rik, Gab3, Gabbr1, Gabpa, Gabra1, Gabra2, Gabra3, Gabra4, Gabra5, Gabrb3, Gad1, Galnt6, Galntl5, Gap43, Garem1, Garem2, Garnl3, Gas2, Gatm,
Gbx1, Gbx2, Gdf1, Gfod1, Gfpt2, Gfra1, Ggct, Ggh, Ghr, Gid8, Gimap7, Gipr, Gja1, Gjb1, Gk, Gk5, Glcci1, Gldc, Gli1, Gli2, Glod5, Glra2, Glt1d1, Glul, Glyctk,
Gm10033, Gm10482, Gm11346, Gm11413, GM1243, Gm12680, Gm12866, GM1291, Gm13016, Gm1322, Gm13271, Gm14403, GM1467, Gm16412, Gm16421, Gm16478, Gm16489, Gm20558, Gm20559, Gm2093, GM257, GM3120, Gm38414, Gm38416, Gm4166,
Gm4567, Gm4736, Gm4840, Gm4856, Gm4924, Gm5086, Gm5118, Gm5124, Gm525, Gm52599, Gm5468, Gm550, Gm5576, Gm5606, Gm5622, Gm5820, Gm5891, Gm6117, GM6396, Gm6480, Gm6522, Gm6754, GM6920, Gm6985, Gm6999,
Gm7181, Gm7247, GM787, Gm7898, Gm7929, Gm7932, GM7963, Gm805, Gm8229, Gm867, Gm9124, Gm9372, GM9422, Gm9918, Gm9949, Gna14, Gnat1, Gng4, Gnl3, Gnpnat1, Gnptab, Golm2, Gpa33, Gpatch4, Gpc3,
Gpc4, Gpd1l, Gpm6b, Gpn1, Gpr135, Gpr155, Gpr161, Gpr17, Gpr45, Gpr83, Gprasp2, Gpt2, Grb10, Grhl1, Grhl2, Grin2c, Grip2, Grm6, Gsc, Gsc2, Gsta1, Gsta3, Gstt2, Gstt4, Gtpbp1,
Gtpbp10, Ngb, Gtsf1, Gtsf1l, Guca2b, Gucy1b1, Guf1, Gulp1, Gvin1, H1f5, H1f6, H2-DMb1, H2-M10.1, H2-M3, H2-M5, H2ac13, H2az1, H2bc22, H2bc27, H2bc8, H3c13, H4c11, Hapln1, Hars2, Has1,
Has2, Has2os, Has3, Haus2, Haus6, Hbq1a, Hbq1b, Hc, Hccs, Hdac2, Hdgfl3, Hdx, Hectd2, Hecw1, Hecw2, Helb, Hells, Herpud1, Hes2, Hes5, Hey2, Hgh1, Hhex, Hhip, Hif1a,
Hipk4, Hirip3, Hjv, Hk2, Hltf, Hmces, Hmgcll1, Hmx3, Hook1, Hopx, Hormad1, Hoxaas2, Hoxb1, Hoxd1, Hoxd13, Hpdl, Hpgd, Hps3, Hrtfm1, Hsd17b1, Hsd17b14, Hsd17b2, Hsf2, Hsf2bp, Hsph1,
Htr1b, Hunk, Hus1, Hus1b, Iars1, Icosl, Ifi211, Ifitm1, Ifitm2, Ifitm3, Ifitm5, Ifitm6, Ifitm7, Ifna13, Ifnl3, Ifrd1, Igf2bp2, Igfbp3, Igfbpl1, Igk-V8, Igkc, Igkv1-135, Igkv4-57, Igkv4-57-1, Igkv4-61,
Igkv4-63, Igkv4-69, Igkv4-77, Igkv4-86, Igkv4-90, Igsf10, Igsf21, Igsf9b, Il10, Il17d, Il17re, Il1rl2, Il31, Il33, Il7r, Ildr2, Impa2, Ina, Ing1, Ing3, Ing5, Inhbb, Inhbe, Ino80, Ino80c,
Inpp1, Inpp4b, Ins2, Insc, Insm1, Ints6, Ints6l, Ipmk, Irak3, Ireb2, Irf8, Irx1, Irx2, Irx5, Irx6, Islr2, Itga9, Itgal, Itgb7, Itgb8, Itpka, Iws1, Izumo2, Jag1, Jakmip2,
Jam2, Jarid2, Jazf1, Jmjd8, Jph1, Jph4, Kat2b, Katnbl1, Kbtbd13, Kbtbd8, Kcna1, Kcnd2, Kcnh8, Kcnip2, Kcnj12, Kcnj3, Kcnj9, Kcnk1, Kcnk12, Kcnk4, Kcnk5, Kcnk7, Kcnn2, Kcnq2, Kcnq3,
Kcns1, Kcns2, Kcns3, Kcnt2, Kctd12, Kctd3, Kctd8, Kdm2b, Kdm3a, Kdm4c, Kdm5b, Kdm6a, Kdm7a, Kif13b, Kif21a, Kif5b, Kirrel2, Kis2, Sco1, Klb, Klf1, Klf16, Klf2, Klf4, Klf5,
Klhl29, Klk1b1, Klk1b5, Klk1b7-ps, Klra12, Klra7, Klrg2, Kmt2c, Kng1, Kng2, Knop1, Krabd5, Krr1, Krt13, Krt17, Krt23, Krt27, Krt42, Krt71, Krt75, Krtap1-4, Krtap21-1, Krtap4-13, Krtap5-1, Krtap6-5,
L1td1, L2hgdh, L3hypdh, L3mbtl3, Lama1, Lamp3, Lamtor2, Lap3, Larp1b, Lat, Layn, Lck, Lcorl, Lctl, Ldb2, Ldha, Ldlrad3, Ldoc1, Lef1, Lefty1, Lefty2, Lgals12, Lgals3, Lgi2, Lgr4,
Lgr6, Lhpp, Lifr, Limk1, Lin28a, Lin28b, Lin54, Lin7b, Lix1, Lmo1, Lmo4, Lmx1a, Lnpep, LOC100044193, LOC105246914, LOC380994, LOC432596, LOC432830, LOC432961, LOC433316, LOC433390, LOC545174, LOC546296, LOC56304, LOC625360,
LOC628205, LOC631151, LOC631195, LOC639968, LOC666849, LOC675962, LOC675992, LOC676070, LOC676330, LOC677341, Lonrf2, Lonrf3, Lpar4, Lratd1, Lratd2, Lrch2, Lrch4, Lrif1, Lrig3, Lrrc2, Lrrc3b, Lrrc4, Lrriq1, Lrrk2, Lrrn1,
Lrrn2, Lsm14b, Luc7l, Luc7l2, Lurap1l, Lypd6, Lypd6b, Lyplal1, Lysmd2, Lyzl4, Fez1, M6pr-ps, Macir, Macrod2, Magee2, Magel2, Magohb, Mak16, Maml2, Manba, Map2k3os, Map7d3, Map9, Mapk10, Mapk11,
Mapk1ip1, Mapk6, Mark1, Marveld1, Masp2, Mast1, Matr3, Mboat2, Mbtd1, Mcc, Mcf2, Mcmdc2, Mcph1, Mcpt-ps1, Mdfic2, Mdn1, Med14, Med30, Meg3, Megf9, Mei4, Meis2, Meox1, Meox2, Mertk,
Mesp1, Mettl24, Mettl4, Mettl5, Mex3a, Mfap3l, Mfap4, Mfng, Mfsd2a, Mgat4a, Mgat4e, Mgll, Mgst1, Mia, Miat, Mical1, Micu3, Mid1ip1, Mif, Mif-ps9, Mindy3, Mindy4, Mir124a-1hg, Mir142hg, Mir17hg,
Mir670hg, Mirg, Mkrn1, Mkrn1-ps1, Mlana, Mlh1, Mmp16, Mmp17, Mmrn2, Mnd1, Mob4, Mobp, Mok, Morc1, Morc3, Mphosph10, Mpst, Mpv17l, Mras, Mrc1, Mreg, Mroh4, Mrpl1, Mrpl15, Mrpl17,
Mrpl19, Mrpl47, Ms4a10, Ms4a14, Ms4a20, Ms4a6d, Ms4a7, Msantd3, Msantd5f1, Msantd5f6, Msc, Msh3, Msh4, Msh6, Msi2, Msra, Msrb2, MSZF17, MSZF81, mt-Nd5, mt-Nd6, Mag, Mtcl3, Mtdh, Mterf1a,
Mterf1b, Mtf2, Mtfr1, Mthfd1l, Mthfd2, Mthfd2l, Mtrex, Mtss1, Mug1, Mug7-ps, Mup20, Mup4, Mup8, Myb, Mybl2, Mybphl, Mycn, Myef2, Myh3, Myh4, Mymx, Myo10, Myo19, Myo1f, Myo1g,
Myo5a, Myot, Myrf, Myrfl, Mzf1, Naa16, Naa25, Naip3, Naip5, Nalcn, Nalf1, Nampt, Nanos1, Nap1l2, Nap1l5, Napsa, Nasp, Nat8, Nat8f2, Nat8l, Nbea, Ncam1, Nckap5, Ncoa1, Ncor1,
Ndrg2, Ndufaf3, Ndufaf4, Ndufaf6, Ndufaf8, Ndufb11b, Neb, Nebl, Necap2, Nectin3, Nefh, Nefl, Nefm, Nelfa, Net1, Neto2, Neurod1, Neurod5, Neurog3, Nfasc, Nfe2l3, Nfib, Ngfr, Nhp2, Nhs,
Nkain3, Nkd1, Nkd2, Nkx2-4, Nkx2-6, Nkx2-9, Nkx6-2, Nkx6-3, Nle1, Nlrc4, Nlrp4c, Nlrp6, Nlrp9c, Nmnat2, Nobox, Noc3l, Nod1, Myc, Nol8, Nolc1, Nop56, Nos1, Nos3, Nostrin, Notum,
Nova1, Nova2, Npas1, Npas2, Nphs1, Npm3, Npr1, Nptx1, Nptx2, Nptxr, Npy, Nr0b1, Nr0b2, Nr1d1, Nr1d2, Nr2f1, Nr5a2, Nrcam, Hrg, Nrg4, Nrgn, Nrsn1, Nrxn1, Nrxn2, Nsd1,
Nsg2, Nt5c1a, Nt5e, Ntn1, Ntrk1, Ntrk3, Nucleolin, Nudt19, Nufip2, Nup54, Nus1, Lnpk, Nvl, Nwd1, Nxf3, Nxph1, Nyx, Oas2, Obi1, Oc90, Ocln, Odc1, ODZ3, Ogfrl1, Olig3,
Onecut1, Ooep, Oog2, Oprk1, Or10a5, Or10al3, Or10al4, Or10d1, Or12k8, Or14a258, Or14a260, Or14j6, Or1e1, Or1e17, Or1e1c, Or2r3, Or2t49, Or2y1b, Or2z9, Or4c11b, Or4d6, Or4k15b, Or4x13, Or52n4, Or52n5,
Or5ae1, Or5b106, Or5b21, Or5m8, Or5p51, Or5p58, Or5p69, Or5w18, Or6a2, Or6c203, Or6c215, Or6c217, Or7a41, Or7e165, Or8b101, Or8b35, Or8b38, Or8b40, Or8b57, Or8d4, Or8g34, Or8k35, Orc2, Orc5, Osbpl10,
Osm, Ott, Otub2, Otud6b, Otx2, Ovol1, Ovol3, Oxct1, Oxr1, P2rx2, P2ry1, P2ry2, P2ry6, Pabpc6, Pacrgl, Pak3, Pak5, Pank1, Papolb, Papolg, Paqr9, Parpbp, Pax6, Pax8, Pbp2,
Pbx3, Pcdh15, Pcdh17, Pcdh18, Pcdh19, Pcdh8, Pcdha4, Pcdhb12, Pcdhb21, Pcolce2, Pcsk1n, Pcsk9, Pcyt1b, Pdc, Pdcl2, Pde1b, Pde3b, Pde4d, Pde7a, Pdgfc, Pdha2, Pdk1, Pdp1, Pdpk1, Pdyn,
Pdzd4, Pdzph1, Pecr, Penk, Pepd, Pepf, Per2, Pfas, Pfdn4, Pfkl, Pgap1, Pgbd1, Pgk2, Pgm5, Phc1, Phex, Phf11c, Phf11d, Phf21b, Phgdh, Phox2a, Phtf2, Pias2, Pif1, Piga,
Pigl, Pigt, Pip4k2a, Pipox, Pirt, Pisd-ps2, Pitpnb, Pitpnc1, Piwil1, Piwil4, Pkhd1, Pkia, Pkib, Pak1, Pla2g1b, Pla2g2e, Pla2g4e, Plaat1, Plaat3, Platr14, Platr21, Platr25, Platr26, Platr5, Platr7,
Platr9, Plcb1, Plcb4, Plce1, Plch2, Plcxd1, Plcxd3, Plekha4, Plekhg1, Plekhs1, Plk5, Plod2, Pls1, Pls3, Ccn3, Plxna3, Plxna4, Pm20d2, Pnck, Pnma2, Pnma8a, Pnoc, Pnp, Pnpla5, Pnpt1,
Pnrc2, Podxl, Pof1b, Pole4, Polr1b, Polr1e, Polr1has, Rbp4, Pon2, Popdc3, Porcn, Pot1b, Pou2f1, Pou2f2, Pou3f1, Pou3f3, Pou5f1, Pou6f1, Pou6f2, Ppan, Ppargc1b, Ppil4, Ppip5k2, Ppm1j, Ppp1r1a,
Ppp1r1b, Ppp1r2-ps7, Ppp1r3g, Ppp1r9b, Ppp2r2d, Ppp2r3c, Ppp4r4, Pramel3a, Pramel48, Pramel52-ps, Pramel7, Prcd, Prdm1, Prdm14, Prdm5, Prelid2, Prelid3a, Prex2, Prkaa2, Prkca, Prkcb, Pkd2, Prkrip1, Prl2c3, Prmt8,
Proc, Prodh, Prok2, Prom2, Prorp, Proser1, Prpf19, Prpf3, Prpf4b, Prps1, Prr12, Prrg1, Prrg4, Prss22, Prss35, Prss39, Prss41, Prss44, Prss50, Psat1, Psd4, Psma8, Pspc1, Psph, Ptbp2,
Ptch2, Ptchd1, Ptchd4, Pten, Ptf1a, Ptgds, Ptger2, Ptger4, Ptgs1, Ptn, Ptpn3, Ptpn7, Ptprd, Ptprj, Ptprk, Ptprtos, Ptprv, Ptprz1, Ptrh1, Pusl1, Pycr1, Pycr2, Pzp2, Qser1, Qtrt2,
Rab17, Rab33a, Rab39b, Rab4a, Rabggtb, Rad17, Radx, Raet1a, Raet1b, Ralgps2, Raly, Ramp3, Ranbp17, Ranbp3l, Rapgef4, Raph1, Rapsn, Rarb, Rarg, Rarres1, Rasal2, Rasgef1c, Rasgrp1, Rasgrp2, Rasip1,
Rassf2, Rassf9, Raver2, Rbfa, Rbfox1, Rbm27, Rbm3, Rbm44, Rbmx2, Rbmxl2, Rbpms2, Rcor2, Rdh16, Rdm1, Reep6, Reg1, Reln, Ren2, Rest, Rex2, Rfc5, Rfx2, Rfx4, Rgs2, Rgs20,
Rgs7bp, Rgs9bp, Rhbdl2, Rhcg, Rhox2b, Rhox8, Rian, Ric3, Ric8b, Rictor, Rigi, Rims2, Rims4, Rassf4, Rinl, Ripk2, Ripply1, Rita1, Rlig1, Rln3, Rmdn2, Rmnd5a, Rnase12, Rnf125, Rnf138,
Rnf144a, Rnf152, Rnf39, Snurf, Rnft2, Rngtt, Rnmt, Robo1, Robo4, Ror1, RP23-330D3.5, RP23-64F17.3, Rpe, Rpl10l, Rpl12, Rpl18a, Rpl3, Rpl39l, Rpl4, Rpp25, Rprm, Rps2-ps5, Rps6ka5, Rps6ka6, Rragb,
Rragd, Rrp1b, Rrp9, Rrs1, Rsbn1, Rsph1, Rsph14, Rsph4a, Rsph6a, Rtkn, Rtl1, Rtl5, Rtp3, Runx1t1, Rwdd2a, Rxfp1, Rxrb, Rxrg, Ryr2, Ryr3, S100a7l2, Sall1, Sall2, Sall3, Sall4,
Samd9l, Samsn1, Samtor, Sardh, Satb1, Saysd1, Scai, Scarb2, Scart1, Scgb1c1, Scgb3a1, Scgn, Schip1, Scin, Sclt1, Scn3a, Scp2d1, Sdr42e1, Tdh, Sec16b, Secisbp2, Secisbp2l, Seh1l, Sema3c, Sema3e,
Sema4a, Sema4d, Sema5b, Sema6a, Semp2l1, Semp2l2b, Senp3, Serbp1, Serinc5, Serpina11, Serpinb1b, Serpinb6c, Serpinb6d, Serpinb9e, Serpinb9g, Serpini1, Sestd1, Setx, Sfrp1, Sfrp2, Sfrp4, Sfta2, Sp5, Sftpd, Sfxn1,
Sgk1, Spp1, Sh2d1a, Sh3gl2, Sh3gl3, Shank3, She, Shf, Shisa2, Shisa3, SI, Siah1b, Sik2, Simc1, Sinhcaf, SIP1, Sirt1, Sis, Skil, Skor1, Slain1, Slc10a1, Slc10a4, Slc12a2, Slc12a8,
Slc15a1, Slc16a1, Slc16a3, Slc16a6, Slc17a9, Slc1a3, Slc1a4, Slc1a6, Slc20a2, Slc22a1, Slc22a28, Slc22a30, Slc23a2, Slc25a15, Slc25a40, Slc27a2, Slc28a1, Slc29a4, Slc32a1, Slc35d3, Slc35f1, Slc35f2, Slc37a1, Slc38a2, Slc38a3,
Slc39a10, Slc39a14, Slc39a8, Slc3a2, Slc46a3, Slc47a1, Slc4a5, Slc5a1, Slc5a11, Slc66a2, Slc6a1, Slc6a15, Slc6a9, Slc7a1, Slc7a3, Slc7a7, Slc9a2, Slc9a9, Slc9b2, Slco1b2, Slco3a1, Slco4a1, Slco6b1, Slit3, Slitrk3, Slitrk4,
Slitrk5, Sltm, Slx, Sly, Smarca1, Smarcad1, Smarcd1, Smarcd3, Smim26, Smpdl3b, Sms, Smtnl1, Smyd1, Snai3, Snapc3, Snca, Sned1, Snhg1, Snhg7, Snora62, Snora69, Snord35a, Snrnp48, Snta1, Sntb1,
Sntb2, Snx10, Snx16, Soat2, Sobp, Socs7, Sorbs2, Xdh, Sox13, Sox18, Sox2, Sox21, Sox2ot, Sox3, Sox7, Sp1, Sp140l2, Sp4, Sp8, Spag1, Spata13, Spata22, Spata31d1a, Spata45, Spats1,
Spdye4b, Speer4c1, Speer4cos, Speer4d, Speer5-ps1, Speer9-ps1, Sphkap, Spink1, Spmap1, Spmip4, Spmip7, Spock3, Spon1, Spred1, Sprr2j-ps, Spry2, Spry4, Spryd7, Spta1, Spz1, Srbd1, Srfbp1, Srm, Srms, Ssr2,
Sstr2, Ssx2ip, St3gal4, St6gal1, St8sia3, St8sia4, St8sia5, St8sia6, Stag2, Stambpl1, Stc2, Stk17b, Stk26, Stk32b, Stk32c, Stmn2, Stt3b, Stxbp6, Styxl2, Sulf1, Sult1b1, Sult2a2, Sun5, Surf2, Svet1,
Svip, Syce1, Sycp1, Syk, Syncrip, Syndig1l, Sypl2, Syt1, Syt4, Taar2, Tac2, Taf1d, Taf3, Taf4, Taf4b, Taf5, Tagln3, Tal1, Tars1, Tars3, Tasor, Tatdn2, Tbc1d13, Tbc1d15, Tbc1d16,
Tbc1d4, Tbx21, Tbx22, Tcam1, Tcea2, Tcea3, Tceal3, Tceal6, Tcerg1l, Tcf3, Tcfl5, Tcl1, Tcp10a, TCRA-V8, Tcstv3, Tcstv5a, Tcstv6a, Tdpoz1, Tdpoz3, Tdpoz4, Tdpoz5, Tdpoz8, Tdrd12, Tdrd5, Teddm3,
Tefm, Tek, Tenm4, Terc, Terf1, Tet1, Tet2, Tex14, Tex54, Tfam, Tfap2d, Tfap4, Tfdp2, Tfe3, Tfec, Tgm3, Tgtp1, Thap1, Thbs4, Them4, Them6, Thg1l, Thoc5, Thop1, Thrb,
Thsd1, Thsd7a, Thumpd1, Thumpd2, Tic1, Ticrr, Tigd2, Timcc, Timp4, Tiparp, Tle1, Tle4, Tlk1, Tlk2, Tma16, Tmc3, Tmc6, Tmed8, Tmeff1, Tmeff2, Tmem14a, Tmem158, Tmem17, Tmem178b, Tmem200a,
Tmem238, Tmem252, Tmem273, Tmem40, Tmem45a, Tmem47, Tmem54, Tmem59l, Tmem64, Tmem74, Tmem86b, Tmem89, Tmie, Tmprss11b, Tmprss11c, Tmprss11d, Tmprss12, Tmprss5, Tmprss6, Tmsb15a, Tmt1b, Tmtc1, Tnfrsf17, Tnfrsf19, Tnfrsf8,
Tnfsf11, Tnfsf13os, Tnnc2, Tnpo2, Tns3, Tox3, Tpbgl, Tpi-rs4, Tpo, Trank1, Trappc13, Trav3-3, Trav7-4, Trav7d-6, Trf, Trh, Tril, Trim2, Trim24, Trim28, Trim36, Trim43a, Trim43b, Trim46, Trim52,
Trim67, Triqk, Trmo, Trmt10a, Trmt11, Trnt1, Tro, Trpa1, Trpc3, Trpc6, Trpm3, Trps1, Try5, Tsga8, Tsix, Tspan2, Tspan32, Tspan5, Tspan8, Tspoap1, Tstd1, Ttc32, Ttc5, Ttll6, Ttll9,
Ttn, Ttpa, Ttyh1, Tub, Tuba4a, Tubb2b, Tubb3, Tulp1, Twf2, Twist1, Txlnb, Txlng, Txndc16, Uba2, Uba6, Ubald1, Ube2dnl1, Ube2g1, Ube2k, Ube3a, Ubqln4, Ubr5, Ubtfl1, Ubxn11, Ubxn2a,
Ucma, Ugt2b34, Ugt8a, Ulbp3, Unc45b, Upk2, Upk3b, Upp1, Uprt, Urah, Urb1, Usf1, Usf3, Ushbp1, Usp17lc, Usp26, Usp28, Usp29, Usp44, Usp50, Usp7, Usp9y, Utp14a, Utp23, V1RA3,
V1RD2, Vash2, Vat1l, Vcpkmt, Vegfc, Vldlr, Vma22, Vmn1r53, Vmn1r222, Vmn1r227, Vmn1r23, Vmn1r239-ps, Vmn1r30, Vmn1r46, Vmn2r26, Vmn2r89, Vpreb3, Vps13a, Vrtn, Vsig2, Vstm2b, Vstm2l, Vwa2, Vwa3b, Vwa7,
Vwde, Vwf, Wasf1, Wdr20rt, Wdr3, Wdr36, Wdr43, Wdr44, Wdr47, Wdr64, Wdr75, Wdr82, Wdr89, Wdr95, Wfdc18, Wnt5a, Wnt8b, Wscd1, Wt1, Xirp2, Xkr5, Xlr, Xlr5a, Xlr5c, Xpo4,
Yae1d1, Yars2, Ybx1, Yes1, Yipf5, Yipf7, Ypel1, Ythdc2, Zar1, Zbbx, Zbtb12, Zbtb2, Zbtb33, Zbtb35, Zbtb45, Zbtb8a, Zc3h4, Zc3h8, Zcchc10, Zcchc13, Zcchc9, Zdbf2, Zdhhc13, Zdhhc14, Zdhhc21,
Zeb2os, Zfp1006, Zfp1008, Zfp105, Zfp106, Zfp114, Zfp125, Zfp182, Zfp2, Zfp239, Zfp273, Zfp280c, Zfp292, Zfp296, Zfp317, Zfp322a, Zfp345, Zfp352, Zfp354c, Zfp365, Zfp36l1, Zfp36l2, Zfp418, Zfp42, Zfp422,
Zfp423, Zfp454, Zfp459, Zfp462, Zfp493, Zfp518a, Zfp518b, Zfp52, Zfp532, Zfp536, Zfp566, Zfp57, Zfp608, Zfp618, Zfp65, Zfp652, Zfp654, Zfp689, Zfp709, Zfp729a, Zfp740, Zfp758, Zfp759, Zfp770, Zfp819,
Zfp825, Zfp846, Zfp882, Zfp933, Zfp934, Zfp935, Zfp936, Zfp945, Zfp946, Zfp949, Zfp953, Zfp97, Zfp973, Zfp979, Zfp985, Zfpm2, Zfy2, Zic2, Zic3, Zic5, Zkscan4, Zmat4, Znf41-ps, Znrd2, Znrf2,
Znrf3, Zranb2, Zscan10, Zscan4c, Zscan5b, Zswim5, Zswim6, Zup1

Study: PMID:19796622
